# Lymphoma_Qiu03_13genes

Organism: Homo sapiens
Source: GeneSigDB
Tissue: Lymphoma
Study organism: Human
Platform: Custom cDNA Array
Source paper: PMID 12970791, Table2b1

Table 2b Specific gene expression profiles for high-risk ALL and different ALL subgroups

Genes (5):
- HOXA9 (homeobox A9)
- ERG (ETS transcription factor ERG)
- MEIS1 (Meis homeobox 1)
- DAD1 (defender against cell death 1)
- FBXW7 (F-box and WD repeat domain containing 7)
